# syndactyly

Organism: Caenorhabditis elegans
Source: Alliance of Genome Resources disease annotations
Evidence codes: IEA electronic annotation

A synostosis that results in the fusion of two or more digits.

Associated genes (2):
- tra-1 (Sex-determining transformer protein 1): implicated via orthology, IEA based on GLI3 (Hsa)
- ztf-14 (C2H2-type domain-containing protein): implicated via orthology, IEA based on GLI3 (Hsa)

Further genes annotated to more specific terms (16):
- egl-15 (Myoblast growth factor receptor egl-15;receptor protein-tyrosine kinase)
- egl-19 (Voltage-dependent L-type calcium channel subunit alpha)
- grd-1 (Ground-like domain-containing protein)
- grd-11 (GRounDhog (hedgehog-like family))
- grd-2 (Ground-like domain-containing protein)
- hlh-8 (Twist-related protein)
- hog-1 (HintN domain-containing protein)
- let-756 (Protein let-756)
- lmbr-1 (LIMR family protein R05D3.2)
- qua-1 (Protein qua-1)
- wrt-1 (Warthog protein 1 N-product)
- wrt-4 (Warthog protein 4 N-product)
- wrt-6 (Warthog protein 6 N-product)
- wrt-7 (Warthog protein 1)
- wrt-8 (Warthog protein 8 N-product)
- Y92H12A.2 (E3 ubiquitin-protein ligase;HECT-type E3 ubiquitin transferase)

Identifier: DOID:11193
Synonyms: polysyndactyly; symphalangism; symphalangy; syndactylia; syndactylias; webbing of digits
Parent terms: is a synostosis; is a Congenital Limb Deformities
Child terms with annotated genes: Timothy syndrome (1); periventricular nodular heterotopia 7 (1); LADD syndrome (1); syndactyly type 8 (1); syndactyly type 1 (9); syndactyly type 4 (6); acrocephalosyndactylia (4)
